# GO0010952 positive regulation of peptidase activity

Organism: Homo sapiens
Source: miEAA, miRWalk GO mature

microRNAs (6):
- hsa-miR-182-5p
- hsa-miR-26b-5p
- hsa-miR-192-5p
- hsa-let-7b-5p
- hsa-miR-215-5p
- hsa-miR-124-3p
